# betaine-aldehyde dehydrogenase (NAD+) activity

Organism: Escherichia coli K-12
Source: Gene Ontology annotations
Aspect: molecular function
Evidence codes: IBA biological aspect of ancestor; IDA direct assay; IEA electronic annotation

Catalysis of the reaction: betaine aldehyde + NAD+ + H2O = betaine + NADH + H+.

Genes annotated directly (2):
- betA (choline dehydrogenase): enables, IEA
- betB (betaine aldehyde dehydrogenase): enables, IDA PMID:2194570; IDA PMID:3512525; IEA; IBA

Identifier: GO:0008802
Parent terms: is a aldehyde dehydrogenase (NAD+) activity
